RNA5S13 (Homo sapiens): relations recorded in curated interaction databases

RNA5S13 interacts with TRIM25 (BioGRID) [PMID 29117863].